Increased Effector Memory CD8-positive, Alpha-Beta T Cell Number MP:0010850
Mus musculus, Enrichr library MGI Mammalian Phenotype Level 4 2024

Set type: genes associated with a phenotype
Resource: http://www.informatics.jax.org/

Genes (52):
Cd8b1, Pnp, Tnfrsf9, Inpp5d, Ptpn22, Jak3, Tnfrsf1a, Ptpn6, Vav1, Duoxa2, Cxcr2, Nckap1l, Cpm, Ikzf1, Dicer1, Dock8, Ppp3cb, Il2rb, Pank2, Dusp5, Ptprc, Rorc, Themis, Spred1, Tmprss6,
Fbxo7, Pepd, Psmb11, Nxn, Stat1, Lepr, Xrcc5, Cd38, Parp1, Arhgef1, Apbb1ip, Bach2, Diaph1, Rasgrp1, Snrnp40, Plcg2, Nub1, Klk10, Tbx21, Casp8, Ube3c, Hbs1l, Prkdc, Krt1, Stk4,
Dck, Rac2
